Organism: Sus scrofa
Source: Gene Ontology annotations
Aspect: molecular function
Evidence codes: IEA electronic annotation

Genes annotated directly (1):
- KCNN4: enables, IEA

GO term: intermediate conductance calcium-activated potassium channel activity
Enables the transmembrane transfer of potassium by a channel with a unit conductance of 20 to 85 picoSiemens that opens in response to stimulus by internal calcium ions. Intermediate conductance calcium-activated potassium channels are more sensitive to calcium than are large conductance calcium-activated potassium channels. Transport by a channel involves catalysis of facilitated diffusion of a solute (by an energy-independent process) involving passage through a transmembrane aqueous pore or channel, without evidence for a carrier-mediated mechanism.
Identifier: GO:0022894
Synonyms: IK calcium-activated potassium channel activity; IK KCa channels; intermediate conductance KCa channels
Parent terms: is a calcium-activated potassium channel activity
